Organism: Homo sapiens
Source: Rat Genome Database disease ontology annotations
Evidence codes: EXP inferred from experiment; ISO sequence orthology

Genes annotated directly (2):
- PLAU (plasminogen activator, urokinase): EXP from CTD PMID:9403446
- MSR1 (macrophage scavenger receptor 1): ISO PMID:17389263

Disease: Heart Rupture, Post-Infarction
Laceration or tearing of cardiac tissues appearing after MYOCARDIAL INFARCTION.
Identifier: DOID:9003023
Synonyms: Post-Infarction Cardiac Rupture; Post-Infarction Cardiac Ruptures; Post-Infarction Heart Ruptures
Parent terms: is a Heart Rupture
